GO term: nuclear inner membrane organization
Species: Mus musculus
Database: Gene Ontology annotations
Description: A process that is carried out at the cellular level which results in the assembly, arrangement of constituent parts, or disassembly of the nuclear inner membrane.
Identifier: GO:0071765
Synonyms: nuclear inner membrane organisation
Parent terms: is a nuclear membrane organization
Aspect: biological process
Evidence codes: IEA electronic annotation; ISO sequence orthology

Genes annotated directly (1):
- Tardbp (TAR DNA binding protein): involved in, IEA; ISO
